Organism: Homo sapiens
Source: Harmonizome dataset NURSA Protein-Protein Interactions
Set type: interacting protein
Association: protein-protein associations by co-occurrence of proteins in complexes recovered using IP-MS
Measurement: protein complex by immuno-precipitation followed by mass spectrometry

Genes (1):
SHC1

Gene list: COPB1
coatomer protein complex, subunit beta 1. This gene encodes a protein subunit of the coatomer complex associated with non-clathrin coated vesicles. The coatomer complex, also known as the coat protein complex 1, forms in the cytoplasm and is recruited to the Golgi by activated guanosine triphosphatases. Once at the Golgi membrane, the coatomer complex may assist in the movement of protein and lipid components back to the endoplasmic reticulum. Alternatively spliced transcript variants have been described. [provided by RefSeq, Jan 2009] (NCBI Entrez Gene Database, 1315)
Link: http://www.ncbi.nlm.nih.gov/gene/1315
